Set: Lipase Activator Activity (GO:0060229)
Species: Homo sapiens
Database: Enrichr library GO Molecular Function 2026
Set type: genes annotated to a Gene Ontology molecular function
Resource: http://www.geneontology.org/

Genes (15):
APOA5, APOC2, APOH, ARHGAP6, BTK, CCL3, CCL5, CCL8, FYN, GPIHBP1, LCK, NSMAF, PDPK1, SRC, STX4
